# CAMK4

Organism: Homo sapiens
Source: Harmonizome dataset MSigDB Cancer Gene Co-expression Modules
Set type: co-expressed gene
Association: gene-gene associations by co-expression of genes across collections of microarray samples
Measurement: gene expression by microarray or RNA-seq

calcium/calmodulin-dependent protein kinase IV. The product of this gene belongs to the serine/threonine protein kinase family, and to the Ca(2+)/calmodulin-dependent protein kinase subfamily. This enzyme is a multifunctional serine/threonine protein kinase with limited tissue distribution, that has been implicated in transcriptional regulation in lymphocytes, neurons and male germ cells. [provided by RefSeq, Jul 2008] (NCBI Entrez Gene Database, 814)

Genes (293):
ABCB1, ABCB10, ABCC8, ABO, ADAM20, ADAMTSL3, AKAP3, AMMECR1, AOC4P, APOBEC1, AQP7, ARL3, ASB4, ATF2, ATF6B, ATP10B, ATP2B2, ATP4B, ATP8B1, ATXN3, B4GALT6, BCL2L11, BIRC5, BMP10, BRCA1,
BRD4, CACNA2D1, CADM4, CALN1, CAMK4, CCIN, CCL16, CCN6, CCR3, CD8A, CDC42BPA, CDC73, CDH4, CDH8, CDR1, CEP162, CFH, CLCN3, CMKLR2, COL14A1, COL19A1, COL4A4, COL8A1, COLGALT2, COQ7,
COX6A2, CPB2, CPEB3, CRHR1, CTRL, CTSB, CXCL5, CYP11A1, CYP2C19, CYP2D6, CYP2E1, DAZL, DBT, DDI2, DGCR5, DKFZP434C153, DMD, DMPK, DNAJC16, DNAJC22, DRC3, DRD1, ECM2, EDIL3, ELAVL2,
ENOX2, EPHB2, ERC1, ERCC4, EXOC4, F2RL1, F2RL3, FAM13A, FAM153B, FAS, FBXL4, FGA, FGF18, FGF2, FLJ16124, FLRT2, FNTB, FOSL1, FSHR, FUT1, FZD5, GABRB2, GCA, GCM1, GHRHR,
GJB5, GLE1, GLRA3, GMPR, GNG4, GPLD1, GPR171, GPR18, GPR19, GRIK1, GUCY2C, GUCY2F, H3C6, HCRTR2, HEPH, HNF1A, HOXB7, HOXC11, HSD3B2, HTR1E, HTR2C, IFNA1, IFNA10, IFNA14, IGKV7-3,
IL11RA, IL16, IL4, IL5, IL7, IPO9, ISL1, ITGBL1, ITIH3, IVL, JADE3, JRKL, KCNA5, KCNN3, KDR, KLHL23, KLRC4, KNG1, KRT2, KRT34, KRT86, LDB3, LECT2, LGI1, LILRA1,
LILRA4, LORICRIN, LPGAT1, LRP4, MAGEA8, MAGEA9, MAGI1, MAP2, MAP2K7, MC5R, MDM2, MINDY2, MLLT10, MON2, MPP3, MPZL1, MSH3, MSL3, MUC8, MYH2, MYT1, NEB, NEDD4L, NHEJ1, NOL4,
NOS2, NOVA1, NPAS2, NPFF, NR1I2, NR2F1, NR3C2, NTNG2, NXPE3, OCM, OR10H3, OR2B6, OTC, P2RY10, PAPPA2, PART1, PAX6, PAX7, PAX9, PAXIP1, PCDHB17P, PCM1, PDCD1, PDE4D, PDE6A,
PGM3, PHF10, PHLDB1, PHOX2B, PLEKHB1, PLPPR4, POLR1HASP, POU6F1, PPM1E, PPP1R12B, PPP1R1A, PPP2R5B, PRKCA, PRPS1L1, PSD, PSG1, PTPN20, PTPRB, PVR, R3HCC1L, RAD51D, RB1CC1, RBMS3, RBMXL1, RGS7,
ROR2, RORB, RPS6KA5, RREB1, RUNX2, RXRG, RYR1, RYR3, S100A5, SCN7A, SERPINA4, SGCD, SGPL1, SIM2, SIX6, SLC15A1, SLC17A1, SLC17A3, SLC22A6, SLC26A4, SLC33A1, SLC46A3, SLC4A8, SLC6A2, SMYD3,
SOAT2, SPA17, SPAG11B, SPATA2, SPRR2C, SRPK3, ST8SIA1, STAC, STXBP5L, SULT4A1, SUPT3H, SURF2, SYT5, TACC2, TANC2, TBX19, TBXT, TENM4, TFDP2, THPO, THRA, TLL1, TMEM26, TNK1, TPD52L1,
TRIM24, TRIO, TSSK2, TTTY1, UBE4B, ULK2, USP46, WBP4, ZBTB14, ZBTB40, ZNF132, ZNF134, ZNF141, ZNF157, ZNF202, ZNF266, ZNF33B, ZSCAN26

Link: http://www.broadinstitute.org/gsea/msigdb/cards/MORF_CAMK4
